Organism: Homo sapiens
Source: ChEA3 tissue library, colon
Content: genes co-expressed with the factor in samples of this tissue

Co-expressed genes (300):
ZBTB8A, ZNF850, RP11-307A17.2, RPS6KA5, ZNF554, WDR31, ZBTB8B, ZNF506, SLC35E3, CA5A, RP11-586D19.1, ZNF383, HELB, ZNF793, ADAMTSL3, TMEM192, ZNF26, MTO1, SLC36A2, ZNF8, ZNF426, ZNF431, AC110926.4, TSPAN10, TMEM212,
GABPB2, LRRC57, TRIM72, SAG, ZNF527, AGO3, METTL21A, XPNPEP3, KIAA1328, ZNF347, PGBD4, P2RX5-TAX1BP3, C15orf40, CTD-2521M24.4, ZNF665, YIPF4, AC005176.2, WDPCP, CFAP97D1, CRX, MYLK3, ZNF891, ATXN3, CFAP74, ZNF713,
CEACAM22P, C5AR2, SVOP, ZNF765, ZNF101, ZNF283, ASB3, ZNF382, ZNF70, CYP3A43, MAB21L3, FAM221A, ZNF726, GEMIN6, NEDD4, MLANA, NPFFR1, USP8, FTO, TMEM45A, FAM228B, FAM227A, ASTN2, TAF8, ZNF490,
RNF222, HTN3, FAM153CP, GRAMD4P3, SHISA9, CCDC122, ZNF788P, SSTR2, ZNF66, RP11-231P20.2, MPV17L, RNF115, ZNF445, SCAI, LYRM7, CCDC125, ODF2L, AS3MT, USP33, ZNF562, NME7, GOLGA6L22, CTC-539A10.7, ZNF791, TRIM73,
CYP4F8, DNAAF1, CFAP54, LRCH3, HNRNPA1P54, PCDHGA6, DNAL1, ZSCAN30, IRGQ, E2F3P2, NKAP, KPNA5, NRDE2, KCNB1, GPR82, NANOG, INTU, RP11-124D2.7, GTF2IRD2, KIAA2012, SLC27A5, RAD51D, WTIP, CNKSR3, CYSLTR1,
TRAPPC2, ACBD7, CCDC158, FRK, RILPL2, ZFP14, KCNG4, SLC19A4P, TCF23, SFT2D2, TMEM116, AL354828.1, CA5B, KYNU, SCAND2P, EYS, MORC4, CTC-281F24.3, SCD5, AC074019.2, ATP6V0A2, GPALPP1, AF111168.1, MORN3, ZNF774,
LIN28A, TYW5, ORC4, RP11-624J6.2, DNTTIP2, C2orf81, CACNG8, SMAD2, RP4-701O16.5, RP11-169L17.3, FRRS1L, LYRM4, KCNJ6, TTC7B, RP11-536C10.3, CLN5, RNFT2, CSPG4P12, MIPOL1, IGHVII-30-43, OLA1P3, DMC1, RPAP2, ZNF557, HYPK,
ZNF670-ZNF695, YWHAQP5, RP11-570L14.1, TERB1, TRUB2, CFAP92, PKD1L2, FAM241A, AP4S1, HAP1, CYB5R5, DENND2C, PRND, ARL10, AC017081.1, AC017081.3, STAC2, ZNF556, HTN1, TRMT9B, AC109486.1, NIFKP4, ZNF674, RP11-47I22.4, ICA1L,
KLRD1, RP11-10O17.1, XKR4, HMGB1P39, CCDC150, CCDC90B, PDP2, FAM74A4, TMEM182, CYP1A2, AC111200.2, ZNF385C, RPP14, FUT8, FLG2, USP49, SEC14L6, AC004813.1, RILPL1, ATP9B, ZBTB25, SPMIP5, AC156455.2, KIF6, AC073065.3,
ZNF843, RHD, PRSS27, MYCBPAP, RP11-77H9.1, RIPPLY3, SLC26A8, ADGRD2, MCF2L2, ZNF419, RP5-1000K24.2, CACNA1A, SLC4A5, OPA3, HNRNPA1P40, POLN, PCDHA9, PSMD9, C12orf76, RP11-111M22.2, ZC3H8, AACS, ZNF169, PLEKHD1, SBF2,
ORAI2, OR7D2, TRIM41, ZNF714, CFAP251, AP1M1, LAMB4, SFXN2, CA6, HEMK1, CDHR4, STK33, CIMIP5, IAPP, SOD2, HOGA1, ADAM32, RP11-153I24.5, RP11-809N15.3, ZNF675, ATP1B4, KIR3DX1, CATSPER2, C2orf92, PCSK5,
LRIG2, RIMS2, SLC4A8, PCDHGA8, PPIP5K2, ZNF483, AC019109.1, ABRAXAS1, ZNF470, C8orf34, ZNF90, RP11-58E21.1, XRCC2, PXMP4, ZNF844, ABCA13, AL023806.1, ASB18, VWA5B1, LDHAL6CP, LCA5L, TPTE2P2, CCDC144A, GOLGA8R, KCNA7

Transcription factor: ZNF766 (zinc finger protein 766)
